microRNA set: GO0032374 regulation of cholesterol transport
Species: Homo sapiens
Database: miEAA, miRWalk GO mature

microRNAs (6):
hsa-miR-1-3p, hsa-miR-205-5p, hsa-miR-335-5p, hsa-miR-338-5p, hsa-miR-545-3p, hsa-miR-9-5p
